microRNA set: BTF3L4
Species: Homo sapiens
Database: miEAA, NPInter precursor

microRNAs (1):
- hsa-mir-194-2
